Organism: Homo sapiens
Source: Human Phenotype Ontology gene annotations

Genes with this phenotype in their diseases (2):
- OSTM1 (osteoclastogenesis associated transmembrane protein 1): autosomal recessive osteopetrosis 5 (OMIM:259720)
- TNFSF11 (TNF superfamily member 11): autosomal recessive osteopetrosis 2 (OMIM:259710, 4/4)

Phenotype: Decreased osteoclast count
Decreased number of osteoclasts in bone tissue.
Identifier: HP:0030328
Parent terms: is a Abnormal osteoclast count
